Disease: Seckel syndrome 1
Species: Homo sapiens
Database: GenCC gene-disease validity submissions
Identifier: MONDO:0008869

Genes (1):
- ATR (ATR checkpoint kinase): strong (autosomal recessive, Ambry Genetics); definitive (autosomal recessive, Illumina) PMID:12640452 PMID:19620979; strong (autosomal recessive, G2P); strong (autosomal recessive, PanelApp Australia) PMID:12640452 PMID:19620979
